# mitochondrion organization

Organism: Homo sapiens
Source: Harmonizome dataset GO Biological Process Annotations 2023
Set type: biological process
Association: gene-biological process associations from curated gene annotations
Measurement: association by literature curation

A process that is carried out at the cellular level which results in the assembly, arrangement of constituent parts, or disassembly of a mitochondrion; includes mitochondrial morphogenesis and distribution, and replication of the mitochondrial genome as well as synthesis of new mitochondrial components. (Gene Ontology, GO_0007005)

Genes (163):
MTX3, LETMD1, SFI1, VPS13D, HIGD2B, PITRM1, ATPAF1, YME1L1, AFG1L, TMEM11, CHCHD3, NOS3, COX7A2, OMA1, TIMM23, ATAD3A, HIGD2A, TMEM242, CAV2, ATP23, MTFP1, TOMM34, WASF1, VPS13C, SLC25A36,
ATP5F1D, ADCK1, BID, CLUH, MYH7B, TMEM70, MIEF2, TIMM17B, TRAK1, APEX1, AIFM2, TIMM44, PNPT1, GDAP1, DNAJA3, WDR81, RCC1L, PID1, RAB29, BIK, SLC25A4, PPARGC1A, NOA1, HIGD1B, ATP2A1,
PRKN, HIGD1A, RAB38, AKT3, MEF2A, NUBPL, TOMM20, PARK7, CHCHD2, TIMM17A, TERT, COX7A2L, TRAK2, OXA1L, MTX2, TSPO, TIMM8B, PRDX3, STMP1, MFF, MUL1, GABPB1, MTFR2, THG1L, BCAP31,
ATPAF2, OPA1, LONP1, FIS1, RHOT1, CHCHD7, NIPSNAP2, SLC25A46, TOMM70, MPV17, MCL1, CHCHD4, PARP1, SUPV3L1, TIMM50, ATAD3B, DNM1L, USP30, BCS1L, SPATA18, AIP, PHB2, ATCAY, STOML2, MFN2,
TIMM13, NDUFS1, HSPD1, BNIP3L, BCL2L1, FBXO7, MTFR1L, CHCHD10, SAMM50, RHOT2, TOMM40, MIGA1, CEP89, COX7A2P2, MIGA2, AIFM1, SPATA19, HSD17B10, MTX1, MGME1, MIEF1, TYMP, HK2, GBA1, CHCHD2P9,
TOMM22, TOMM7, PYROXD2, COX7A1, ATAD3C, BAX, MFN1, TOMM5, CXADR, SIRT5, PLD6, SLC25A33, UCP2, PTCD2, PHB1, IFIT2, RAB32, FANCG, MTM1, RAB5IF, HAX1, MSTO1, TIMM9, HIGD1C, MGARP,
KIF28P, FMC1, ATP7A, LRRK2, BCL2A1, TIMM10, SIRT4, TAFAZZIN, MTFR1, DNAJC19, BNIP3, AGTPBP1, PINK1

Link: http://amigo.geneontology.org/amigo/term/GO_0007005
